HB51 (AT5G03790) (part 5 of 5)
Arabidopsis thaliana, AGRIS AtRegNet

DAP-seq targets, PMID 27203113, continued:
ENODL1, ENODL12, ENODL14, ENODL16, ENODL19, ENODL8, ENP, ENT4, ENT6, ENT7, EOL1, EP1, EPF2, EPS1, ER, ERCC1, ERD1, ERD10, ERD2, ERD2B, ERD3, ERD5, ERD6, ERD7, ERD9,
ERDL6, ERF-1, ERF1, ERF1-1, ERF1-2, ERF11, ERF12, ERF14, ERF15, ERF38, ERF4, ERF53, ERF6, ERF8, ERL1, ERL2, Erv1, ESC, ESE2, ESE3, ESL1, ESP, ESP1, ESP3, ESP4,
ESR1, ETC2, ETFBETA, ETR1, ETR2, ETT, EXGT-A3, EXL2, EXL3, EXL4, EXL6, EXL7, EXO70A1, EXO70C2, EXO70D1, EXO70D2, EXO70E1, EXO70F1, EXO70H1, EXO70H3, EXO70H5, EXO70H7, EXP26, EXP3, EXPA1,
EXPA11, EXPA12, EXPA14, EXPA15, EXPA16, EXPA21, EXPA24, EXPA4, EXPA6, EXPA7, EXPA9, EXPB1, EXPB3, EXT11, EXT12, EXT13, EXT3, EXT4, FAAH, FAB1A, FAB1B, FAB1C, FAC1, FAD3, FAD6,
FAD7, FAF1, FAF2, FAF3, FAF4, FAH1, FAH2, FAMT, FANCM, FAP2, FAR1, FAR4, FAR5, FAS1, FAS2, FaTA, FATB, FBA5, FBA8, FBH1, FBH2, FBH3, FBH4, FBL17, FBR12,
FBS1, FBS2, FBS3, FBX2, FC2, FCA, FD, FD1, FD3, FdC2, FDH, FED A, Fes1B, FEZ, FH4, FH8, FHY1, FIE, FIM5, FIO1, FIP1, FIP2, FIS1B, FK, FKBP13,
FKBP53, FLA1, FLA11, FLA12, FLA13, FLA14, FLA15, FLA18, FLA2, FLA3, FLA5, FLA7, FLA9, FLN1, FLP, FLP1, FLS3, FLS5, FMA, FMO GS-OX1, FMO GS-OX2, FMO GS-OX3, FMO GS-OX4, FMO1, FOLB2,
FOLB3, FOLK, FOP1, FP3, FPA, FPF1, FPS2, FQR1, FRA8, FRB1, FRD3, FRI, FRK1, FRO1, FRO8, FRS10, FRS12, FRS8, FRS9, FRU, FRUCT5, FSD1, FSD2, FT, FTSH11,
ftsh3, ftsh4, FU, FUM1, FUM2, FUS12, FUS6, FUT11, FUT12, FUT3, FUT4, FUT5, FUT6, FWA, G-TMT, G18E, G18F, G3Pp1, G6PD5, GA1, GA2, GA20OX2, GA20OX3, GA2OX2, GA2OX4,
GA2OX6, GA2OX7, GA2OX8, GA3OX1, GA3OX2, GA3OX3, GAD, GAD2, GAE5, GAE6, GALS1, GALS3, GAMMA-TIP, GAMMA-VPE, GAMT1, GAMT2, GAPB, GAPC2, GAPCP-1, GASA1, GASA4, GASA5, GATA11, GATA12, GATA13,
GATA14, GATA16, GATA2, GATA20, GATA23, GATA26, GATA27, GATA29, GATA3, GATA5, GATA6, GATA9, GATB, GATL10, GATL2, GATL3, GATL5, GATL6, GATL7, GAUT11, GAUT12, GAUT14, GAUT7, GB2, GBF6,
GC5, GC6, GCL1, GCR1, GDH3, GDI1, GDI2, GDPD2, GDPD3, GDU2, GDU3, GDU4, GDU5, GDU6, GDU7, GEM, GER1, GER3, GEX1, GFA2, GGP1, GGPS3, GGT1, GGT2, GH3.1,
GH9A1, GH9A4, GH9B1, GH9B10, GH9B12, GH9B13, GH9B15, GH9B16, GH9B17, GH9B18, GH9B6, GH9B8, GH9B9, GH9C1, GH9C2, GH9C3, GHS1, GID1A, GID1B, GIF3, GIK, GILT, GIP1, GIP2, GIS,
GL2, GL22, GL3, GLB1, GLC, GlcNAc1pUT1, GlcNAc1pUT2, GLDP1, GLIP1, GLIP3, GLIP4, GLIP5, GLK2, GLL22, GLN1.3, GLP10, GLP4, GLP5, GLP7, GLP9, GLR1.1, GLR2, GLR2.1, GLR2.6, GLR2.7,
GLR2.8, GLR2.9, GLR3.3, GLR3.4, GLT1, GLTP1, GLTP2, GLTP3, GLU2, GLX2-4, GLYI4, GLYI7, GLYI8, GME, GMI1, GN, GNC, GNL1, GolS1, GolS10, GolS3, GolS4, GONST3, GONST4, GORK,
GOS12, GP ALPHA 1, GPAT1, GPAT4, GPAT6, GPAT8, GPAT9, GPDHp, GPK1, GPP1, GPRI1, GPS1, GPT1, GPX1, GPX4, GR-RBP2, GR1, GRF1, GRF11, GRF2, GRF3, GRF4, GRF6, GRL, GRP-3,
GRP14, GRP16, GRP19, GRP23, GRP3S, GRP5, GRV2, GRX480, GrxC5, GS1, GSL03, GSL04, GSL05, GSL09, GSL1, GSL10, GSL12, GSO1, GSR 1, GSR2, GSTF10, GSTF14, GSTF5, GSTU1, GSTU11,
GSTU12, GSTU15, GSTU19, GSTU23, GSTU25, GSTU26, GSTU27, GSTU28, GSTU3, GSTU4, GSTU6, GSTU8, GSTU9, GSTZ2, GT18, GT2, GT72B1, GTB1, GTE2, GTE6, GTE7, GTG2, GTL1, GTR1, GTR2,
GulLO2, GulLO3, GulLO5, GulLO6, GulLO7, GUN1, GUT15, GXMT1, H2AXA, HA1, HA2, HA3, HA7, HA9, HAB2, HAC2, HAF01, HAG1, HAI3, HAK5, HAM1, HAM3, HAM4, HAP13, HAP8,
HAT1, HAT14, HAT2, HAT22, HAT3, HB-1, HB-12, HB-2, HB-3, HB-7, HB17, HB21, HB22, HB23, HB25, HB28, HB30, HB31, HB32, HB33, HB34, HB4, HB40, HB51, HB53,
HB6, HBT, HCA2, HCC2, HCEF1, HCF101, HCF106, HCF136, HCF152, HCF153, HCF243, HCF244, HDA08, HDA15, HDA6, HDA7, HDG10, HDG11, HDG3, HDG8, HDG9, HDT4, HEB2, HEC1, HEC2,
HEMA1, HEMA3, hemb2, HEMD, HEMG2, HEN4, HERK1, HERK2, HEXO2, HEXO3, HFR1, HGL1, HHP1, HHP4, HIK, HINT 2, HINT3, HINT4, HIPL2, HIPP20, HIPP21, HIPP22, HIPP25, HIRA, HIS1-3,
HISN6B, HIT1, HK1, HK2, HK5, HKL1, HKL3, HL, HMA2, HMA4, HMG1, HMGA, HMGB1, HMT-1, HO2, HO4, HOL1, Hop1, HOT5, HP6, HPL1, HPR3, HPT1, HR4, Hrd1B,
HRS1, HS1, HSD2, HSD3, HSF4, HSFA1D, HSFA6B, HSFA7A, HSFB3, HSFB4, HSI2, HSL1, HSL2, HSP17.4, HSP18.2, Hsp70-15, HSP81-2, HSP81-3, Hsp81.4, Hsp89.1, HSP90.1, HSP91, HST, HTA11, HTA8,
HVA22C, HVA22G, HVA22H, HVA22J, HWI1, HWS, HXK1, HXK2, HXK3, HY2, HY5, HYH, HYR1, IAA1, IAA11, IAA14, IAA15, IAA18, IAA28, IAA33, IAA6, IAA7, IAA9, IAGLU, IAR3,
IBH1, IBM1, IBR1, IBR5, IBS1, ICDH, ICE1, ICK3, ICK5, ICK6, ICL, ICME-LIKE2, ICR1, ICS2, IDD1, IDD11, IDD12, IDD14, IDD4, IDD5, IDD7, IDL1, IDL2, IDL3, IDL4,
IDL5, IGMT1, IGMT2, IGMT4, IGMT5, ILA, ILL3, ILL6, ILR2, ILR3, IMK2, IMPA-4, IMPA-5, IMS2, INO, INT1, INVH, IOS1, IP5PI, IP5PII, IPK1, IPK2a, IPK2BETA, IPP1, IPT1,
IPT2, IPT3, IPT5, IPT7, IPT8, IPT9, IQD1, IQD12, IQD18, IQD19, IQD24, IQD25, IQD26, IQD27, IQD28, IQD29, IQD3, iqd32, Iqd4, IQD5, iqd9, IRT1, IRT2, IRT3, IRX12,
IRX14, IRX14-L, IRX3, IRX9-L, ISA1, ITN1, IVD, J20, JAG, JAL22, JAL23, JAL31, JAL33, JAL34, JAR1, JAZ1, JAZ3, JAZ4, JAZ8, JKD, JMT, JOSL, JRG21, KAI2, KAK,
KAN, KAN2, KAN3, KASI, KAT1, KAT3, KCO2, KCO5, KCO6, KCR1, KCS1, KCS10, KCS12, KCS13, KCS16, KCS21, KCS3, KCS6, KCS8, KCS9, KDR, KDTA, KEA1, KEA2, KEA4,
KICP-02, KIN10, Kin3, KING1, KIPK, KLCR2, KNAT1, KNAT2, KNAT3, KNAT6, KNAT7, KNATM, KP1, KPHMT1, KPL, KRP2, KRP6, KT1, KT2, KT2/3, KT5, KU80, KUF1, KUOX1, KUP10,
KUP6, KUP9, LAC1, LAC10, LAC11, LAC12, LAC16, LAC17, LAC5, LAC7, LAC8, LACS1, LACS2, LACS3, LACS6, LACS9, LAF1, LAG1, LAG13, LARP6b, LAS, LATE, LAX1, LAX3, LAZ5,
LBA1, LBD11, LBD13, LBD14, LBD15, LBD16, LBD21, LBD25, LBD26, LBD27, LBD29, LBD32, LBD33, LBD35, LBD37, LBD38, LBD39, LBD40, LBD42, LBD8, LBD9, LBO1, LCD1, LCR, LCR1,
LCR11, LCR12, LCR13, LCR14, LCR16, LCR17, LCR19, LCR2, LCR20, LCR21, LCR22, LCR24, LCR26, LCR27, LCR28, LCR29, LCR30, LCR34, LCR36, LCR38, LCR39, LCR4, LCR42, LCR46, LCR47,
LCR48, LCR49, LCR5, LCR50, LCR52, LCR57, LCR58, LCR59, LCR6, LCR61, LCR68, LCR69, LCR7, LCR72, LCR73, LCR75, LCR76, LCR80, LCR81, LCR83, LCR84, LDL2, LEA18, LEA3, LEA7,
LEC2, LECRKA4.1, LECRKA4.2, LEJ2, LEP, LEW3, LFR, LGT9, LHB1B2, LHCA4, LHCB2.2, LHCB3, LHT1, LHT7, LIL3:1, LINC1, LINC2, LINC3, LIP1, LLG3, LNG1, LNG2, LOB, LOG1, LOG2,
LOG4, LOG5, LOG6, LOG7, LOG8, LOG9, LOH2, LOL1, LON2, LON4, LOV1, LOX1, LOX2, LOX3, LOX4, LOX5, LOX6, LP1, LPA19, LPAT4, LPP3, LPP4, LPPbeta, LPPepsilon1, LPR1,
LpxB, LRB3, LRL1, LRL2, LRP1, LRR XI-23, LRX3, LSH1, LSH10, LSH2, LSH3, LSH4, LSH6, LSH7, LSH9, LSM1A, LSM1B, LSM6A, LSM6B, LSU1, LSU2, LSU3, LTA3, LTL1, LTP,
LTP2, LTP3, LTP4, LTP5, LTP6, LTPG1, LTPG2, LUG, LUL3, LUP1, LUP2, LUP5, LURE1.2, LURP1, LYK3, LYK4, M17, MAB1, MAC3B, MAD1, MAKR1, MAKR2, MAKR3, MAKR4, MAKR5,
MAKR6, MAM1, MAN1, MAN2, MAN5, MAP18, MAP1B, MAP1C, MAP1D, MAP2B, MAP3KA, MAP65-7, MAP65-8, MAP70-2, MAPKKK14, MAPKKK15, MAPKKK17, MAPKKK18, MAPKKK20, MAPKKK21, MAPR3, MAT3, MBD1, MBD13, MBD6,
MBD7, MBP1, MC3, MC4, MC6, MCC1, MCM2, MCM9, MCT1, MDAR4, MDH, MDHAR, MDO1, MDP40, MEA, MED19A, MED21, MED8, MED9, MEE11, MEE15, MEE21, MEE23, MEE3, MEE44,
MEE55, MEE59, MEE62, MEE66, MEE8, MEE9, MEF3, MEKK3, MEMB11, MES1, MES10, MES16, MES17, Mfl1, MGD2, MGDC, MGP1, MGT2, MGT5, MHK, MHX, MIF1, MIF2, MIF3, MIOX2,
MIOX4, MIOX5, MIPS1, MIR156a, MIR156c, MIR156e, MIR157a, MIR157c, MIR158b, MIR159a, MIR159c, MIR160a, MIR160b, MIR161, MIR163, MIR164b, MIR164c, MIR165b, MIR166a, MIR166b, MIR166f, MIR167a, MIR167b, MIR167c, MIR167d,
MIR168a, MIR169c, MIR169d, MIR170, MIR171b, MIR171c, MIR172a, MIR172b, MIR172c, MIR172d, MIR173, MIR2111a, MIR2111b, MIR319b, MIR319c, MIR390a, MIR393a, MIR393b, MIR395c, MIR395d, MIR396a, MIR396b, MIR397a, MIR397b, MIR399a,
MIR399f, MIR402, MIR403, MIR404, MIR405a, MIR405d, MIR407, MIR417, MIR418, MIR771, MIR773a, MIR776, MIR779, MIR823, MIR826a, MIR829, MIR839, MIR844, MIR858a, MIR863, MIR865, MIR866, MIR867, MIR869, MIR870,
MIRO1, MIRO2, MIS12, MK, MKK7, MKK9, MKP1, MKS1, ML2, ML4, ML5, MLO1, MLO11, MLO12, MLO15, MLO2, MLO3, MLO4, MLO6, MLO8, MLO9, MLP-300B, MLP28, MLP328, MLP329,
MLP34, MLP423, MMH-1, MMZ2, MNP, MO1, MOB1-like, MOM, MOR1, MORF4, MORF6, MOS11, MOS14, MOT1, MP, MPB2C, MPI7, MPK15, MPK16, MPK17, MPK18, MPK19, MPK20, MPK3, MPK5,
MPK9, MPL1, MRE11, MRH1, MRN1, MRPL11, MSH2, MSH3, MSH5, MSH7, MSI3, MSL10, MSL5, MSL6, MSR1, MSR2, MSRB2, MSRB6, MSRB7, MSRB9, MSS1, MT2A, MT2B, mtACP3, MTHFR1,
MTM1, MTN1, MTO1, MTR4, MUB1, MUB5, MUB6, MUM2, MUM4, MUR1, MUR4, MUS81, MVD1, MVP1, MYB0, MYB100, MYB101, MYB102, MYB104, MYB105, MYB107, MYB108, MYB109, MYB112, MYB114,
MYB115, MYB116, MYB117, MYB118, MYB119, MYB12, MYB120, MYB122, MYB13, MYB14, MYB15, MYB2, MYB20, MYB21, MYB22, MYB24, MYB25, MYB26, MYB27, MYB28, MYB29, MYB3, MYB30, MYB305, MYB31,
MYB33, MYB34, MYB36, MYB37, MYB39, MYB4, MYB40, MYB42, MYB43, MYB45, MYB47, MYB4R1, MYB50, MYB51, MYB52, MYB53, MYB55, MYB56, MYB57, MYB58, MYB59, MYB61, MYB62, MYB63, MYB64,
MYB66, MYB68, MYB7, MYB73, MYB74, MYB76, MYB78, MYB79, MYB82, MYB83, MYB84, MYB85, MYB86, MYB87, MYB9, MYB90, MYB92, MYB93, MYB94, MYB95, MYB96, MYBC1, MYBL2, MYBR1, MYC2,
MYC3, MYC4, MYR1, NAC007, NAC012, NAC014, NAC019, NAC025, NAC028, NAC042, NAC045, NAC046, NAC047, NAC050, NAC052, NAC053, NAC058, NAC061, NAC062, NAC066, NAC073, NAC074, NAC075, NAC076, NAC083,
NAC088, NAC096, NAC097, NAC099, NAC1, NAC100, NAC101, NAC103, NAC2, NAC3, NAC6, NAD-ME1, NADK1, NADK2, NADK3, NADP-ME2, NADP-ME4, NAGS1, NAI1, NAI2, NAK, NAKR2, NAKR3, NAM, NAMT1,
NANA, NAP, NAP1;3, NAP5, NAPRT2, NAS1, NAS4, NAXT1, NCED2, NCED3, NCED4, NCED5, NCED6, NCED9, NDA2, NDB2, NDB3, NdhL, NdhS, NdhT, NdhU, NDP1, NDPK1, NEF1, NEK2,
NEK3, NEK6, NET1A, NET1B, NET1C, NET2B, NET4B, NF-YA1, NF-YA2, NF-YA3, NF-YA4, NF-YA5, NF-YA6, NF-YB4, NF-YB5, NF-YB8, NF-YC11, NF-YC5, NF-YC8, NFD3, NFD6, NFU1, NFU2, NFU3, NFXL2,
NGA1, NGA2, NGA3, NHL25, NHL3, NHO1, NHX1, NHX2, NHX3, NHX5, NHX6, NIA2, NiaP, NIC1, NIC3, NIG1, NIK2, NIMIN-2, NIMIN-3, NINJA, NIP1;2, NIP3;1, NIP4;1, NIP4;2, NIP5;1,
NIP6;1, NIR1, NIT1, NIT2, NIT3, NLM1, NLP1, NLP7, nMAT1, NMD3, NOF1, NOI, NOV, NOXY38, NP2, NPC3, NPC5, NPC6, NPG1, NPGR1, NPGR2, NPQ1, NPQ6, NPQ7, NPR1,
NPR4, NQR, NRAMP6, NRP1, NRP2, NRPA1, NRPB2, NRPB5, NRPB6A, NRPB6B, NRPB8B, NRPC1, NRPD1A, NRPE3B, NRPE7, NRS/ER, NRT1.1, NRT1.5, NRT1.7, NRT1:2, NRT2.3, NRT2.4, NRT2.5, NRT2.6, NRT2:1,
NS1, NSH3, NSH4, NSH5, NSI, NSP1, NST-K1, NST1, NTL, NTMC2T2.1, NTMC2T5.2, NTMC2T6.2, NTRA, NTRC, NTT, NUA, NUB, NUC, NUC-L2, NUDT11, NUDT17, NUDT18, NUDT3, NUDT8, NUDT9,
NUDX15, NUDX23, NUDX25, NUP155, NYE1, OBP1, OBP2, OBP4, OCT1, OCT3, OCT5, OEP16-1, OEP37, OFP1, OFP12, OFP13, OFP15, OFP16, OFP18, OFP4, OFP6, OFP7, OFP9, OLEO2, OLEO4,
OLI2, OMT1, OMTF3, OPR2, OPS, OPT3, OPT4, OPT5, OPT6, OPT7, OPT9, ORA59, ORC3, ORC5, ORG4, ORP2A, ORP2B, ORP3B, ORP3C, ORS1, OS9, OSB3, OSM34, OTP43, OTP81,
OTP82, OTS2, OVA4, OVA6, OXA1L, OXS2, OXS3, OZF1, OZF2, P1R1, p24delta5, P4H13, P5CS1, PAA1, PAB1, PAB7, PAB8, PAD1, PAD3, PAE1, PAE2, PAF1, PAF2, PAH1, PAH2,
PAI2, PAKRP1, PAL2, PAL3, PAO2, PAO4, PAO5, PAP1, PAP10, PAP11, PAP14, PAP15, PAP19, PAP2, PAP23, PAP25, PAP27, PAP3, PAP5, PAP7, PAP8, PAPP2C, PAPS2, PAR1, PAR2,
PARP1, PARP2, PARVUS, PAS1, PAT1, PBB1, PBE1, PBF1, PBP1, PBS2, PC-MYB1, PCAP1, PCK2, PCME, PCR1, PCR11, PCR2, PD1, PDC3, PDCB1, PDCB5, PDE135, PDE149, PDE329, PDE337,
PDE338, PDF1.2, PDF1.2b, PDF1.2c, PDF1.3, PDF1.5, PDF1A, PDF2, PDF2.5, PDIL1-2, PDIL1-6, PDIL5-3, PDK, PDLP1, PDLP2, PDLP3, PDLP6, PDLP7, PDLP8, PDV1, PDX1.2, PE11, PECT1, PEL1, PEL3,
PEN2, PEN3, PEP7, PEPKR2, PEPR1, PEPR2, PER1, PER4, PER64, PERK1, PERK10, PERK2, PERK4, PES2, PETC, PEX1, PEX11B, PEX11E, PFA-DSP1, PFA-DSP2, PFD5, PFK1, PFK6, PFK7, PFN2,
PFS2, PG2, PGAZAT, PGL1, PGL2, PGL34, PGLCT, PGM3, PGR5-LIKE A, PGR7, PGSIP1, PGSIP3, PGSIP4, PGSIP5, PGSIP7, PGSIP8, PGY2, PH1, PHB, PHB3, PHB4, PHE1, PHO1, PHO1;H1, PHO2,
PHOS34, PHOT1, PHOT2, Phox4, PHP, PHR1, PHR2, PHT1;1, PHT1;2, PHT1;4, PHT1;5, PHT1;6, PHT4;1, PHT4;2, PHT4;3, PHT4;5, PHV, PHYC, PHYD, PHYE, PHYLLO, PI4K GAMMA 4, PI4K GAMMA 7, PIA1, PID,
PID2, PIF3, PIF4, PIF7, PIL1, PIL2, PIL5, PIL6, PIMT1, PIN3, PIN6, PIN7, PIN8, PIP, PIP1;4, PIP1;5, PIP1A, PIP1C, PIP2;4, PIP2;5, PIP2;8, PIP2B, PIP2E, PIP3, PIP5K2,
PIP5K3, PIP5K9, PIPK10, PIPK11, PIRL1, PIRL2, PIRL3, PIRL4, PIRL9, PIT1, PK1B, PK3, PKL, PKp3, PKR2, PKS4, PKT3, PKT4, PLA-I{beta]2, PLA-I{gamma}1, PLA2-ALPHA, PLA2A, PLAT1, PLC1, PLC2,
PLC8, PLC9, PLDALPHA1, PLDALPHA3, PLDDELTA, PLDGAMMA1, PLDP2, PLL1, PLL4, PLP1, PLP6, PLP8, PLP9, PLT1, PLT2, PMAT1, PMD1, PME1, PME2, PME3, PME44, PME61, PMEI1, PMEPCRA, PMH2,
PMP, PMSR2, PMT1, PMT5, PMT6, PNG1, PnsB3, PnsB5, PnsL4, POB1, POK1, POK2, POLA3, Pol{lambda}, PP2-A11, PP2-A12, PP2-A13, PP2-A14, PP2-A15, PP2-A2, PP2-A3, PP2-A8, PP2-B12, PP2-B14, PP2A,
PP2C52, PP2C74, PP2CA, PP5.2, PPa1, PPa3, PPa4, PPC1, PPC2, PPC3, PPCK1, PPCK2, PPD1, PPDK, PPOX, PPR40, PPX2, PR-1-LIKE, PR1, PR5K, PRA1.B2, PRA1.H, PRA8, PRB1, PRE1,
PRE5, PREP2, PRF1, PRH75, PRHA, PRK2A, PRK3, PRMT3, PRMT7, PRN, PROPEP2, PROPEP3, PROPEP4, PROPEP6, PRORP2, PRORP3, PROT1, PROT2, PRP1, PRP3, PRP4, PRP40A, PRP40B, PRP40C, PRR1,
PRR2, PRR5, PRS, PRSL1, PRT1, PRXCA, PRXR1, PS2, PSAE-1, PSAH2, PSB27, PSB28, PSBR, PSBY, PSD1, PSD2, PSF1, PSI-P, PSK3, PSK4, PSK5, PSRP3/1, PSRP6, PSS1, PSY1R,
PTAC12, PTAC16, PTAC7, PTEN1, PTF1, PTI1-4, PTL, PTM, PTR1, PTR2, PTR3, PTR4, PUB14, PUB15, PUB17, PUB19, PUB22, PUB23, PUB25, PUB26, PUB29, PUB39, PUB43, PUB45, PUB9,
PUCHI, PUM10, PUM11, PUM13, PUM15, PUM18, PUM4, PUM9, PUP1, PUP11, PUP14, PUP4, PUP5, PUP8, PUT2, PUX2, PUX4, PVA12, PYD1, PYD4, PYK10, PYL1, PYL11, PYL12, PYL2,
PYL3, PYL6, PyrD, QRT2, QRT3, QS, QUL1, QUL2, QWRF2, QWRF4, QWRF6, QWRF8, QWRF9, RA-5, RAB1C, RAB7A, RABA1b, RABA1d, RABA1e, RABA2c, RABA3, RABA5b, RABA5d, RABA6a, RABG1,
RABG3c, RABG3d, RABH1d, RAC10, RAC2, RAD23D, RAD51B, RAD9, RALF23, RALFL10, RALFL15, RALFL16, RALFL20, RALFL21, RALFL24, RALFL26, RALFL27, RALFL3, RALFL30, RALFL31, RALFL33, RALFL4, RALFL5, RALFL6, RALFL7,
RALFL9, RAN-1, RAN1, RAN4, RAP2.10, RAP2.2, RAP2.4, RAP2.6, Rap2.6L, RAP2.7, RAV1, RBE, RBL, RBL1, RBL13, RBL15, RBL2, RBL4, RBL6, RBOH F, RBOHB, RBOHD, RBP-DR1, RBP1, RBP31,
RBP47B, RCA, RCAR3, RCD1, RCE1, RCK, RCN1, RD20, RD21A, RD21B, RD22, RDR1, RDR2, RDUF1, RECQ4B, RECQL2, RecQl3, REF6, REN1, REV, REV1, REV3, RFC3, RFNR2, RFO1,
RFR1, RGA1, RGD3, RGE1, RGF3, RGF7, RGL1, RGL3, RGLG2, RGP1, RGP2, RGTA2, RGXT1, RGXT3, RH1, RH39, RH8, RHA1, RHA1B, RHA2A, RHA2B, RHA3A, RHA3B, RHB1A, RHC2A,
RHD3, RHD6, RHL41, RHS6, RHS8, RIC1, RIC10, RIC3, RIC5, RID2, RIK, RIN13, RIN4, RING, RIP2, RIP3, RIP5, RIPK, RK3, RKD1, RKD2, RKD3, RKD4, RKF3, RKL1,
RKP, RL2, RL3, RL4, RL5, RL6, RLK, RLK1, RLK902, RLM3, RLP1, RLP16, RLP20, RLP30, RLP32, RLP38, RLP42, RLP5, RLP51, RLP55, RLT2, RMA1, RMI1, RNR2A, RNS1,
ROC2, ROP2, ROPGAP3, ROPGEF10, ROPGEF13, ROPGEF3, ROPGEF4, ROPGEF5, ROPGEF6, ROT3, ROT4, ROXY1, ROXY2, RP1, RPF1, RPF2, RPH1, RPL, RPN13, RPN1A, RPN5B, RPP4, RPS10B, RPS11-BETA, RPS19,
RPS5B, RPT2a, RR1, RR10, RR12, RR13, RR19, RR2, RR21, RR22, RR24, RRA3, RRC1, RRP41L, RS31, RS40, RSH1, RSH2, RSH4, RSL1, RSL2, RSR4, RST1, RSW3, RSZ22a,
RTFL1, RTFL12, RTFL13, RTFL14, RTFL15, RTFL16, RTFL17, RTFL18, RTFL19, RTFL2, RTFL20, RTFL21, RTFL3, RTFL5, RTFL6, RTFL8, RTFL9, RTH, RTL3, RTNLB13, RTV1, RUG1, RUP1, RUP2, RUS5,
RUXF, RWA1, RXF12, RXF26, SAB, SAC3B, SAC3C, SAC51, SAD2, SADHU1-2, SADHU1-3, Sadhu4-2, SADHU6-1, SADHU8-1, SADHU9-1, SAG13, SAG20, SAG21, SAG29, SAH7, SAHH2, SAM-2, SAP, SAP10, SAP7,
SAR1, SAR2, SARK, SAUR15, SAUR21, SAUR24, SAUR36, SAUR68, SAUR9, SAY1, SBE2.1, SBE2.2, SBP3, SBT3.12, SBT3.3, SBT3.5, SBT4.12, SBT4.13, SBT5.4, SCAMP3, SCAR4, SCD1, SCE1, SCI1, SCL8,
SCN1, SCO3, SCP2, scpl1, scpl10, SCPL11, SCPL12, SCPL13, SCPL19, scpl2, scpl20, scpl22, scpl23, scpl25, scpl28, scpl3, SCPL32, scpl33, SCPL34, scpl35, scpl36, scpl38, scpl40, scpl44, SCPL45,
scpl48, scpl50, SCPL51, scpl6, SCPL7, SCR, SCRL1, SCRL10, SCRL11, SCRL16, SCRL18, SCRL19, SCRL25, SCRL26, SCRL4, SCRL7, SCRL8, SCRL9, SD2-5, SDD1, SDE3, SDE5, SDG29, SDG38, SDG40,
SDH2-2, SDH4, SDH8, SDP1, SDP6, SDR1, SDR2, SDR4, SDR5, SEC14, SEC15B, SEC1B, SEC3B, SEC5B, SEC8, SEF, SEH, SEN1, SEP1, SEP2, SEP3, SERAT2;1, SERK1, SERK4, SERK5,
SERPIN1, SESA1, SEU, SEX1, SFGH, SFH3, SFP1, SFP2, SFR2, SGA2, SGB1, SGR5, SGS3, SGT, SGT1A, SGT1B, SHB1, SHH1, SHI, SHM1, SHM4, SHM6, SHN1, SHN3, SHOC1,
SHP1, SHR, SHV2, SHV3, SIAR1, SIB1, SIGA, SIGE, SIM, SINAT2, SIP1, SIP1A, SIP2, SIP3, SIP4, SIR, SIS3, SK 11, SK13, SK16, SK20, SK3, SK8, SKdZeta, SKIP2,
SKIP3, SKOR, SKP2B, sks12, sks13, sks14, sks16, sks18, SKS2, sks3, sks4, sks5, SKS6, sks7, SKU5, SLAH3, SLK1, SLK2, SLP3, SLY1, SLY2, SMAP1, SMAP2, SMB, SMG7,
SMT1, SMT2, SMT3, SMZ, SNAP30, SNC1, SNF7.1, SNF7.2, SNG1, SNL5, SNOR111, SNOR95, SnRK1.3, SNRK2.1, SNRK2.2, SNRK2.5, SNRK2.7, SNRK2.9, SNZ, SOB3, SOB5, SOFL2, SOG1, SOL1, SOM,
SON1, SOS1, SOS2, SOT7, SP1L1, SP1L3, SP1L4, SP1L5, SPA4, SPCH, SPDS2, SPHK1, SPK1, SPL12, SPL14, SPL2, SPL4, SPL7, SPL8, SPO11-2, SPPL4, SPPL5, SPR1, SPS2, SPS2F,
SPT, SPT1, SPX1, SPX4, SQD2, SQE2, SQE3, SQE6, SQP1, SQP2, SR1, SRF3, SRF5, SRF6, SRF8, SRFR1, SRO1, SRO3, SRO5, SRP2, SRP3, SRS2, SRS3, SRS7, SS2,
SS3, SSI2, SSL1, SSL2, SSP, SSP4, ST2A, ST2B, ST4A, ST4C, STI, STIPL1, STK, STL2P, STM, STN7, STOMAGEN, STOP1, STP1, STP11, STP14, STP6, STP9, STR16, STRS1,
STT3A, STY2, STY46, SUA, SUB, SUC1, SUC2, SUC5, SUC9, SUE4, SUFE2, SULTR1;1, SULTR1;3, SULTR2;1, SULTR3;1, SULTR3;2, SULTR3;4, SULTR3;5, SULTR4;1, SUMM2, SUMO1, SUMO3, SUMO5, SUP, SUR1,
SURF1, SUS4, SUS5, SUT4, SUV2, SUVH4, SUVH6, SUVR4, SVB, SVL1, SVL2, SVL3, SVP, SWEET1, SWEET10, SWEET11, SWEET12, SWEET13, SWEET14, SWEET16, SWEET17, SWEET2, SWEET4, SWEET7, SWEET8,
SWEETIE, SWN, SYN4, SYP125, SYP21, SYP32, SYP61, SYP71, SYP72, SYTA, SYTB, SYTD, SZF1, TAA1, TAAC, TAC1, TADA, TAF12, TAF14, TAF2, TAF5, TAG1, TAO1, TAS1C, TAS2,
TAS3, TAS3b, TASIR-ARF, TAT3, TBL10, TBL15, TBL16, TBL19, TBL2, TBL23, TBL25, TBL26, TBL27, TBL28, TBL3, TBL34, TBL38, TBL39, TBL4, TBL41, TBL45, TBL6, TBL7, TBL8, TBL9,
TBP1, TBP2, TCH2, TCH3, TCL1, TCL2, TCP1, TCP11, TCP12, TCP14, TCP15, TCP16, TCP17, TCP20, TCP24, TCP3, TCP4, TCP5, TCP8, TCX2, TDF1, TDR1, TDT, TEJ, TEL1,
TEM1, TET13, TET14, TET15, TET3, TET4, TET8, TFIIS, TFL1, TFL2, TGA1, TGA10, TGA4, TGA9, TH1, TH7, TH9, THA1, THA2, THAS1, THI2.1, THI2.2, THIC, THO1, THO2,
THO7, TI1, TIC, Tic20-IV, TIFY7, TIL1, TIL2, TIM10, TIM17-1, TIM17-3, TIM44-2, TINY2, TIP1, TIP1;3, TIP2, TIP2;3, TIP3;1, TIP4;1, TIR1, TKI1, TKL, TLL1, TLP1, TLP10, TLP11,
TLP4, TLP6, TLP9, TMKL1, TMN6, TMO6, TMT1, TMT2, tny, TO1, TOC64-III, TOC64-V, TOE2, TOE3, TOM1, TOM20-3, TOM3, TOP1ALPHA, TOPP6, TOPP8, TOR, TOR1, TPD1, TPK4, TPL,
TPP2, TPPB, TPPD, TPPE, TPPF, TPPG, TPPH, TPPI, TPPJ, TPR1, TPR12, TPR15, TPR16, TPS03, TPS04, TPS1, TPS10, TPS12, TPS13, TPS14, TPS3, TPS4, TPS5, TPS8, TPS9,
TPX1, TPX2, TRFL2, TRFL8, TRH1, TRM10, TRM11, TRM17, TRM18, TRM21, TRM22, TRM23, TRM25, TRM26, TRM27, TRM28, TRM30, TRM33, TRM8, TRN1, TRN2, TRO, TRP1, TRY, TRZ1,
TS1, TSA1, TSF, TSM1, TSO2, TT1, TT10, TT2, TT5, TT7, TT8, TTA1, TTG1, TTL, TTL1, TTL2, TTL3, TTL4, TTN7, TTN8, TUA5, TUB1, TUB2, TUB5, TUB6,
TUB8, TUB9, TXND9, TYRDC, U1-70K, U12, U49.1, UAP56b, UBC10, UBC13, UBC17, UBC22, UBC26, UBC31, UBC37, UBC4, UBC9, UBP13, UBP15, UBP19, UBP3, UBP9, UBQ10, UBQ12, UBQ7,
UBQ8, UCC2, UCC3, UCL1, UCN, UCNL, UCP5, UEV1D-4, UFD1, UFO, UGD1, UGD3, UGE1, UGE2, UGE3, UGE5, UGP1, UGT71C1, UGT71C3, UGT71C5, UGT72E1, UGT73B3, UGT73C1, UGT73C6, UGT74B1,
UGT74F2, UGT76E1, UGT78D1, UGT78D2, UGT78D3, UGT80B1, UGT84A1, UGT84A2, UGT84A3, UGT84A4, UGT84B2, UGT85A2, UGT85A5, UGT87A2, UGT88A1, UGT89B1, UK/UPRT1, UKL2, UKL3, UKL4, UKL5, UMAMIT10, UMAMIT11, UMAMIT13, UMAMIT14,
UMAMIT17, UMAMIT19, UMAMIT22, UMAMIT25, UMAMIT26, UMAMIT27, UMAMIT28, UMAMIT3, UMAMIT30, UMAMIT31, UMAMIT32, UMAMIT33, UMAMIT34, UMAMIT36, UMAMIT38, UMAMIT4, UMAMIT41, UMAMIT44, UMAMIT45, UMAMIT46, UMAMIT47, UMAMIT8, UNE10, UNE12, UNE14,
UNE2, UNE5, UNE7, UNE9, UNG, UPL4, UPL7, UPS5, URH1, USPL1, UTR2, UTR3, UVI4-LIKE, UVR8, UXS1, UXS3, UXS5, VAMP711, VAMP713, VAMP721, VAMP725, VAMP728, VAP27-1, VAR3, VCL1,
VDAC3, VEL1, VEL2, VEP1, VFB1, VFB2, VHA-A1, VHA-A2, VHA-A3, VIIIB, VIK, VIM2, VIM3, VIM4, VIN3, VIP1, VIT1, VLN3, VLN4, VLN5, VMA10, VND1, VND7, VOZ1, VPS11,
VPS24.2, VPS41, VPS54, VPS60.2, VRN5, VSP1, VSP2, VSR2, VSR7, VTC5, VTE5, WAG1, WAG2, WAK2, WAK3, WAKL1, WAT1, WAVH1, WAVH2, WDR5a, WDR5b, WEB1, WES1, WIN2, WIP3,
WIP4, WIP5, WIT2, WLIM1, WLIM2a, WNK1, WNK2, WNK3, WNK4, WNK9, WOL, WOX10, WOX11, WOX12, WOX13, WOX2, WOX4, WOX5, WPP1, WPP2, WPP3, WR3, WRI1, WRI4, WRKY11,
WRKY12, WRKY13, WRKY14, WRKY15, WRKY17, WRKY2, WRKY23, WRKY24, WRKY27, WRKY28, WRKY29, WRKY3, WRKY31, WRKY34, WRKY35, WRKY38, WRKY39, WRKY40, WRKY41, WRKY42, WRKY46, WRKY47, WRKY49, WRKY51, WRKY53,
WRKY54, WRKY55, WRKY56, WRKY57, WRKY58, WRKY59, WRKY6, WRKY61, WRKY62, WRKY65, WRKY69, WRKY70, WRKY71, WRKY74, WRKY8, WRNEXO, WSD1, WUS, XBAT31, XBAT32, XCP2, XCT, XDH2, XERICO, XGD1,
XI-I, XIA, XIB, XIC, XID, XIF, XIG, XIH, XIJ, XIK, XIP1, XK-1, XLG1, XLG3, XND1, XPB1, XPO1A, XPO1B, XRCC2, XRCC4, XRN4, XT1, XTH1, XTH12, XTH14,
XTH15, XTH16, XTH17, XTH18, XTH2, XTH24, XTH26, XTH30, XTH31, XTH32, XTH33, XTH4, XTH6, XTH7, XTH8, XYL1, XYL4, XYP2, Y14, YAB2, YAK1, YLMG1-2, YLS9, YSL2, YSL3,
YSL8, YUC10, YUC11, YUC2, YUC3, YUC4, YUC5, YUC8, YY1, ZAR1, ZAT7, ZCF37, ZCF61, ZF1, ZF14, ZFN2, ZFP1, ZFP10, ZFP11, ZFP2, ZFP3, ZFP4, ZFP5, ZFP6, ZFP7,
ZIP1, ZIP11, ZIP12, ZIP2, ZIP3, ZIP5, ZIP6, ZIP8, ZIP9, ZPR1, ZPR3, ZPR4, ZW18, ZW2, ZW9
